Organism: Caenorhabditis elegans
Source: WormEnrichr library Coexpression Predicted GO Molecular Function 2018
Set type: genes predicted for the term from their co-expression with genes already linked to it

Genes (172):
aat-3 abts-3 acc-4 ace-3 acr-19 aex-3 arrd-17 atgp-1 avr-14 B0198.3 cal-4 camt-1 cca-1 ccb-1 cdk-14 cdkl-1 cest-19 cfi-1 che-7 cho-1 ckk-1 ckr-2 clip-1 cmk-1 cnb-1
cpna-5 daf-19 daf-3 daf-38 dep-1 dgk-1 dlk-1 dop-3 dop-5 dop-6 dyn-1 eat-16 egl-19 egl-2 egl-30 egl-36 egl-44 exc-7 exp-2 F10E7.9 F36D4.4 F43B10.1 F47G4.4 fos-1 gar-1
gar-2 gar-3 gid-2 glc-4 glr-1 glr-5 gnrr-4 gpa-7 gpcp-1 gsa-1 H10E21.5 hda-4 inx-1 irk-1 jkk-1 jnk-1 jun-1 kcnl-1 kcnl-3 kin-29 kin-36 klp-11 klu-1 kvs-4 ldb-1
lgc-38 lgc-39 lgc-4 lgc-46 lgc-55 lin-14 lin-17 lst-2 mapk-15 marc-5 mec-1 mec-2 mec-4 nac-3 nhr-3 nhr-6 nhx-5 nnt-1 npr-3 pac-1 pag-3 pcdr-1 pde-1 pde-4 pdfr-1
pitp-1 pkc-2 plc-1 pros-1 ptb-1 ptl-1 ptp-3 ptp-4A2 rab-3 rab-37 rcan-1 rei-2 rgs-1 rhgf-2 rrc-1 sad-1 scd-2 sem-4 shk-1 shw-1 slo-1 sma-9 snt-1 snt-3 snt-4
soc-2 sox-3 svh-2 syd-1 syg-2 tag-180 tbc-16 tbc-18 tmc-1 tnt-3 tpa-1 trp-1 trp-2 trx-1 twk-17 twk-18 twk-43 tyra-3 ubc-17 unc-10 unc-103 unc-115 unc-13 unc-14 unc-18
unc-2 unc-30 unc-36 unc-43 unc-47 unc-51 unc-53 unc-58 unc-7 unc-73 unc-75 unc-77 unc-8 unc-80 unc-86 unc-9 unc-96 vhp-1 Y42A5A.1 zfh-2 zfp-1 zfp-3

Set: protein kinase C binding (GO:0005080)
